Set: Polytene chromosome chromocenter
Species: Homo sapiens
Database: Enrichr library Jensen COMPARTMENTS
Set type: proteins located in a subcellular compartment
Resource: http://compartments.jensenlab.org/

Genes (22):
- SMARCA1 (SNF2 related chromatin remodeling ATPase 1)
- H4C2 (H4 clustered histone 2)
- H4C15 (H4 clustered histone 15)
- SMARCA2 (SWI/SNF related BAF chromatin remodeling complex subunit ATPase 2)
- H4C16 (H4 histone 16)
- H4C11 (H4 clustered histone 11)
- CBX5 (chromobox 5)
- H4C8 (H4 clustered histone 8)
- H4C4 (H4 clustered histone 4)
- H4C1 (H4 clustered histone 1)
- TMEM63C (transmembrane protein 63C)
- H4C9 (H4 clustered histone 9)
- H4C12 (H4 clustered histone 12)
- NFIC (nuclear factor I C)
- ECEL1 (endothelin converting enzyme like 1)
- H4C13 (H4 clustered histone 13)
- SMARCA4 (SWI/SNF related BAF chromatin remodeling complex subunit ATPase 4)
- H4C14 (H4 clustered histone 14)
- ATRX (ATRX chromatin remodeler)
- EIF3A (eukaryotic translation initiation factor 3 subunit A)
- H4C5 (H4 clustered histone 5)
- H4C6 (H4 clustered histone 6)
